# PMC5900707 F1

Organism: Homo sapiens
Source: Enrichr library PFOCR Pathways 2023
Set type: genes read from a pathway figure of a published paper
Resource: https://pfocr.wikipathways.org/

Genes (10):
- TAB2 (TGF-beta activated kinase 1 (MAP3K7) binding protein 2)
- RIPK1 (receptor interacting serine/threonine kinase 1)
- CYLD (CYLD lysine 63 deubiquitinase)
- SPATA2 (spermatogenesis associated 2)
- TRADD (TNFRSF1A associated via death domain)
- OPTN (optineurin)
- TRAF2 (TNF receptor associated factor 2)
- TAB3 (TGF-beta activated kinase 1 (MAP3K7) binding protein 3)
- PELI1 (pellino E3 ubiquitin protein ligase 1)
- RIPK3 (receptor interacting serine/threonine kinase 3)

Study: PMC5900707
